Organism: Mus musculus
Source: miEAA, GO Annotations indirect mature

microRNAs (5):
mmu-miR-15a-5p, mmu-miR-17-5p, mmu-miR-26a-5p, mmu-miR-297a-5p, mmu-miR-340-5p

microRNA set: phosphatase regulator activity (GO:0019208)
